Golgi membrane (GO:0000139)
Drosophila melanogaster, FlyEnrichr library GO Cellular Component 2018

Set type: genes annotated to a Gene Ontology cellular component

Genes (53):
- Afti (Aftiphilin)
- alpha-Man-Ia (alpha-Mannosidase class I a)
- alpha-Man-Ic (alpha-Mannosidase class I c)
- alpha-Man-IIa (alpha-Mannosidase class II a)
- alpha-Man-IIb (alpha-Mannosidase class II b)
- ArfGAP1 (ADP-ribosylation factor GTPase activating protein 1)
- Arfip (Arfaptin)
- CG1116 (uncharacterized protein)
- CG15814 (uncharacterized protein)
- CG33635 (uncharacterized protein)
- CG45063 (uncharacterized protein)
- CG5510 (uncharacterized protein)
- CG9356 (uncharacterized protein)
- Charon (charon)
- ct (cut)
- Efa6 (Exchange factor for Arf 6)
- ergic53 (ergic53)
- gammaCOP (Coat Protein (coatomer) gamma)
- GlcAT-I (Glucuronyltransferase I)
- GlcAT-P (Glucuronyltransferase P)
- GlcAT-S (Glucuronyltransferase S)
- Glg1 (Golgi complex-localized glycoprotein 1)
- GM130 (Golgi matrix protein 130 kD)
- Gmap (Golgi microtubule-associated protein)
- Golgin84 (Golgin-84)
- Gos28 (Golgi SNARE, 28 kDa)
- GPHR (Golgi pH Regulator)
- Hpd (4-hydroxyphenylpyruvate dioxygenase)
- ICA69 (Islet cell autoantigen 69 kDa)
- Naa60 (N(alpha)-acetyltransferase 60)
- PGAP2 (Post-GPI attachment to proteins 2)
- PICK1 (Protein interacting with C kinase 1)
- Rab1 (Rab1)
- Rab19 (Rab19)
- Rab30 (Rab30)
- Rab35 (Rab35)
- Rab39 (Rab39)
- Rab40 (Rab40)
- Rab9D (Rab at 9D)
- Rab9Db (Rab at 9Db)
- Rab9E (Rab at 9E)
- Rab9Fa (Rab at 9Fa)
- Rab9Fb (Rab at 9Fb)
- RabX2 (RabX2)
- Rich (RIC1 homolog)
- Scamp (scamp)
- Sec22 (Secretory 22)
- siz (schizo)
- SPoCk (Secretory Pathway Calcium atpase)
- step (steppke)
- syd (sunday driver)
- Syx16 (Syntaxin 16)
- Syx5 (Syntaxin 5)
